Organism: Saccharomyces cerevisiae S288C
Source: Gene Ontology annotations
Aspect: molecular function
Evidence codes: IBA biological aspect of ancestor

Genes annotated directly (1):
- TUB4 (gamma-tubulin): enables, IBA

GO term: microtubule nucleator activity
The action of a molecule that provides a shape mimicking the end of a microtubule to seed the formation of a new microtubule via self-assembly.
Identifier: GO:0140490
Synonyms: microtubule nucleation template activity
Parent terms: is a molecular template activity
